Organism: Homo sapiens
Source: Harmonizome dataset WikiPathways Pathways 2014
Set type: pathway

Genes (7):
- CYP1A2 (cytochrome P450 family 1 subfamily A member 2)
- NAT1 (N-acetyltransferase 1)
- NAT2 (N-acetyltransferase 2)
- SULT1A1 (sulfotransferase family 1A member 1)
- SULT1A2 (sulfotransferase family 1A member 2)
- UGT1A4 (UDP glucuronosyltransferase family 1 member A4)
- UGT1A9 (UDP glucuronosyltransferase family 1 member A9)

Gene list: Arylamine metabolism(Homo sapiens)
Link: http://www.wikipathways.org/instance/WP694_r67062
